# PLK2

Organism: Homo sapiens
Source: Harmonizome dataset KEA Substrates of Kinases
Set type: kinase
Association: substrate-kinase associations from low-throughput or high-throughput phosphoproteomics data
Measurement: association by data aggregation

polo-like kinase 2. The protein encoded by this gene is a member of the polo family of serine/threonine protein kinases that have a role in normal cell division. This gene is most abundantly expressed in testis, spleen and fetal tissues, and its expression is inducible by serum, suggesting that it may also play an important role in cells undergoing rapid cell division. Alternatively spliced transcript variants encoding different isoforms have been found for this gene. [provided by RefSeq, Nov 2011] (NCBI Entrez Gene Database, 10769)

Genes (8):
- WEE1 (WEE1 G2 checkpoint kinase)
- ADAM17 (ADAM metallopeptidase domain 17)
- SNCA (synuclein alpha)
- SNCB (synuclein beta)
- FBXW7 (F-box and WD repeat domain containing 7)
- CALU (calumenin)
- YWHAE (tyrosine 3-monooxygenase/tryptophan 5-monooxygenase activation protein epsilon)
- CPAP (centrosome assembly and centriole elongation protein)

Link: http://www.ncbi.nlm.nih.gov/gene/10769
